Lentigo maligna melanoma
Homo sapiens, Enrichr library Rare Diseases AutoRIF Gene Lists

Set type: genes associated with a disease
Resource: https://amp.pharm.mssm.edu/geneshot/

Genes (123):
- POLE (DNA polymerase epsilon, catalytic subunit)
- PIP (prolactin induced protein)
- LARS1 (leucyl-tRNA synthetase 1)
- STAR (steroidogenic acute regulatory protein)
- HLA-A (major histocompatibility complex, class I, A)
- MLANA (melan-A)
- PRX (periaxin)
- BRCA1 (BRCA1 DNA repair associated)
- MYB (MYB proto-oncogene, transcription factor)
- S100A2 (S100 calcium binding protein A2)
- MC1R (melanocortin 1 receptor)
- BRCA2 (BRCA2 DNA repair associated)
- MMP13 (matrix metallopeptidase 13)
- AMH (anti-Mullerian hormone)
- CD4 (CD4 molecule)
- WT1 (WT1 transcription factor)
- CFP (complement factor properdin)
- MTAP (methylthioadenosine phosphorylase)
- NODAL (nodal growth differentiation factor)
- RAN (RAN, member RAS oncogene family)
- BAD (BCL2 associated agonist of cell death)
- IRF4 (interferon regulatory factor 4)
- NF1 (neurofibromin 1)
- ANG (angiogenin)
- MITF (melanocyte inducing transcription factor)
- NTS (neurotensin)
- MCC (MCC regulator of Wnt signaling pathway)
- CASP7 (caspase 7)
- BDNF (brain derived neurotrophic factor)
- HP (haptoglobin)
- RHO (rhodopsin)
- PRKAR1A (protein kinase cAMP-dependent type I regulatory subunit alpha)
- CD34 (CD34 molecule)
- XRCC5 (X-ray repair cross complementing 5)
- PALM (paralemmin)
- NPY (neuropeptide Y)
- XRCC6 (X-ray repair cross complementing 6)
- PAM (peptidylglycine alpha-amidating monooxygenase)
- TNF (tumor necrosis factor)
- CD63 (CD63 molecule)
- EGFR (epidermal growth factor receptor)
- PARK7 (Parkinsonism associated deglycase)
- C3 (complement C3)
- PMS1 (PMS1 homolog 1, mismatch repair system component)
- PMS2 (PMS1 homolog 2, mismatch repair system component)
- XPA (XPA, DNA damage recognition and repair factor)
- MIB1 (MIB E3 ubiquitin protein ligase 1)
- RREB1 (ras responsive element binding protein 1)
- PRAME (PRAME nuclear receptor transcriptional regulator)
- ITCH (itchy E3 ubiquitin protein ligase)
- PCNA (proliferating cell nuclear antigen)
- PROM1 (prominin 1)
- GNA11 (G protein subunit alpha 11)
- BSG (basigin (Ok blood group))
- KY (kyphoscoliosis peptidase)
- S100A6 (S100 calcium binding protein A6)
- KARS1 (lysyl-tRNA synthetase 1)
- HEBP1 (heme binding protein 1)
- CD68 (CD68 molecule)
- GNAQ (G protein subunit alpha q)
- GATA2 (GATA binding protein 2)
- FGF2 (fibroblast growth factor 2)
- GEM (GTP binding protein overexpressed in skeletal muscle)
- NUMB (NUMB endocytic adaptor protein)
- DMD (dystrophin)
- BRAF (B-Raf proto-oncogene, serine/threonine kinase)
- PTGS2 (prostaglandin-endoperoxide synthase 2)
- SDC1 (syndecan 1)
- KEAP1 (kelch like ECH associated protein 1)
- SRXN1 (sulfiredoxin 1)
- POR (cytochrome p450 oxidoreductase)
- GAL (galanin and GMAP prepropeptide)
- REN (renin)
- CEACAM5 (CEA cell adhesion molecule 5)
- POMC (proopiomelanocortin)
- MMP2 (matrix metallopeptidase 2)
- XPC (XPC complex subunit, DNA damage recognition and repair factor)
- LUM (lumican)
- NGF (nerve growth factor)
- C2 (complement C2)
- MKI67 (marker of proliferation Ki-67)
- C4A (complement C4A (Chido/Rodgers blood group))
- LAT (linker for activation of T cells)
- C4B (complement C4B (Chido/Rodgers blood group))
- NFE2L2 (NFE2 like bZIP transcription factor 2)
- GAN (gigaxonin)
- MYC (MYC proto-oncogene, bHLH transcription factor)
- S100A8 (S100 calcium binding protein A8)
- SRY (sex determining region Y)
- CD274 (CD274 molecule)
- C9 (complement C9)
- NMS (neuromedin S)
- CDKN2A (cyclin dependent kinase inhibitor 2A)
- CTLA4 (cytotoxic T-lymphocyte associated protein 4)
- MLH1 (mutL homolog 1)
- SLN (sarcolipin)
- CXCR4 (C-X-C motif chemokine receptor 4)
- CD1A (CD1a molecule)
- LIPF (lipase F, gastric type)
- NGFR (nerve growth factor receptor)
- ADCY10 (adenylate cyclase 10)
- MSH2 (mutS homolog 2)
- CASP3 (caspase 3)
- PLA2G6 (phospholipase A2 group VI)
- SF3B1 (splicing factor 3b subunit 1)
- CCR4 (C-C motif chemokine receptor 4)
- TLR8 (toll like receptor 8)
- TYR (tyrosinase)
- CARS1 (cysteinyl-tRNA synthetase 1)
- APC (APC regulator of Wnt signaling pathway)
- TLR7 (toll like receptor 7)
- NRAS (NRAS proto-oncogene, GTPase)
- LYN (LYN proto-oncogene, Src family tyrosine kinase)
- TTPA (alpha tocopherol transfer protein)
- KIT (KIT proto-oncogene, receptor tyrosine kinase)
- F2 (coagulation factor II, thrombin)
- TIMP1 (TIMP metallopeptidase inhibitor 1)
- CA2 (carbonic anhydrase 2)
- AFP (alpha fetoprotein)
- BAX (BCL2 associated X, apoptosis regulator)
- TLR9 (toll like receptor 9)
- TERT (telomerase reverse transcriptase)
- ICAM1 (intercellular adhesion molecule 1)
